Organism: Homo sapiens
Source: Enrichr library PheWeb 2019
Set type: genes mapped to variants associated with a trait
Resource: http://pheweb.sph.umich.edu/

Genes (28):
CSMD1, EPHA5, DEFA6, UFL1, TSLIG3A, FTO, TRIM16, SH2B3, SLIT3, SYNPO2L, MRPS6, DTNB, AGAP5, FUT9, CPPED1, CUX2, PHETA1, USP24, KCND3, PHLPP1, CRYBA4, RSPO3, PREP, EEA1, HS3ST1,
SMURF2, RP11-385D13.1, RBFOX1

Gene set: Essential hypertension
